# alkane 1-monooxygenase activity

Organism: Candida tropicalis MYA-3404
Source: Gene Ontology annotations
Aspect: molecular function
Evidence codes: IEA electronic annotation

Catalysis of the reaction: octane + reduced rubredoxin + O2 = 1-octanol + oxidized rubredoxin + H2O.

Genes annotated directly (1):
- ALK8 (Alk8p): enables, IEA

Identifier: GO:0018685
Synonyms: alkane 1-hydroxylase activity
Parent terms: is a oxidoreductase activity, acting on paired donors, with incorporation or reduction of molecular oxygen, reduced iron-sulfur protein as one donor, and incorporation of one atom of oxygen
